cervix carcinoma
Danio rerio, Alliance of Genome Resources disease annotations

A cervical cancer that is located in the cervix uteri or located in the cervical area and that has material basis in abnormally proliferating cells derives from epithelial cells.

Identifier: DOID:2893
Synonyms: carcinoma cervix uteri; carcinoma of cervix; carcinoma of the cervix uteri; cervical carcinoma
Parent terms: is a carcinoma; is a cervical cancer
Child terms with annotated genes: cervical adenocarcinoma (4); cervical squamous cell carcinoma (29)
Evidence codes: IEA electronic annotation

Associated genes (25):
- tsg101a (tumor susceptibility 101a): implicated via orthology, IEA based on TSG101 (Hsa)
- gstt1a (glutathione S-transferase theta 1a): implicated via orthology, IEA based on GSTT1 (Hsa)
- gstm.1 (glutathione S-transferase mu, tandem duplicate 1): implicated via orthology, IEA based on GSTM1 (Hsa)
- fgfr3 (fibroblast growth factor receptor 3): implicated via orthology, IEA based on FGFR3 (Hsa)
- gstt1b (glutathione S-transferase theta 1b): implicated via orthology, IEA based on GSTT1 (Hsa)
- tap2c (transporter associated with antigen processing, subunit type c): implicated via orthology, IEA based on TAP2 (Hsa)
- erap1b (endoplasmic reticulum aminopeptidase 1b): implicated via orthology, IEA based on ERAP1 (Hsa)
- tap2t (transporter associated with antigen processing, subunit type t, teleost specific): implicated via orthology, IEA based on TAP2 (Hsa)
- efemp2a (EGF-like fibulin extracellular matrix protein 2a): marker via orthology, IEA based on EFEMP2 (Hsa)
- cd9b (CD9 molecule b): marker via orthology, IEA based on CD9 (Hsa)
- efemp2b (EGF-like fibulin extracellular matrix protein 2b): marker via orthology, IEA based on EFEMP2 (Hsa)
- tk1 (thymidine kinase 1, soluble): marker via orthology, IEA based on TK1 (Hsa)
- tap2a (transporter associated with antigen processing, subunit type a): implicated via orthology, IEA based on TAP2 (Hsa)
- erap1a (endoplasmic reticulum aminopeptidase 1a): implicated via orthology, IEA based on ERAP1 (Hsa)
- bag1 (BAG cochaperone 1): marker via orthology, IEA based on BAG1 (Hsa)
- apex1 (apurinic/apyrimidinic endodeoxyribonuclease 1): implicated via orthology, IEA based on APEX1 (Hsa)
- ccnd3 (cyclin D3): marker via orthology, IEA based on CCND3 (Hsa)
- gstm.2 (glutathione S-transferase mu tandem duplicate 2): implicated via orthology, IEA based on GSTM1 (Hsa)
- ptk2ab (protein tyrosine kinase 2ab): marker via orthology, IEA based on PTK2 (Hsa)
- cd9a (CD9 molecule a): marker via orthology, IEA based on CD9 (Hsa)
- mgmt (O-6-methylguanine-DNA methyltransferase): implicated via orthology, IEA based on MGMT (Hsa)
- tsg101b (tumor susceptibility 101b): implicated via orthology, IEA based on TSG101 (Hsa)
- sparc (secreted protein, acidic, cysteine-rich (osteonectin)): implicated via orthology, IEA based on SPARC (Hsa)
- ptgs1 (prostaglandin-endoperoxide synthase 1): marker via orthology, IEA based on PTGS1 (Hsa)
- ptk2aa (protein tyrosine kinase 2aa): marker via orthology, IEA based on PTK2 (Hsa)

Further genes annotated to more specific terms (31):
birc2, tymp, baxb, dre-mir-21-1, timp2a, tp53, csf1rb, csf1ra, brip1, fosl1b, adar, cd82b, fosl1a, ccr2, stk11, dre-mir-21-2, fosaa, baxa, foxp3b, fosab, smad3a, ccr11.1, tfr1b, tmbim6, cd82a,
fgf7, ccl39.6, foxp3a, tfr1a, smad3b, timp2b
